GO0003407 neural retina development
Homo sapiens, miEAA, miRWalk GO mature

microRNAs (21):
- hsa-let-7b-5p
- hsa-miR-1-3p
- hsa-miR-106b-5p
- hsa-miR-130b-3p
- hsa-miR-155-5p
- hsa-miR-16-5p
- hsa-miR-17-5p
- hsa-miR-18a-5p
- hsa-miR-21-5p
- hsa-miR-218-5p
- hsa-miR-222-3p
- hsa-miR-24-3p
- hsa-miR-25-3p
- hsa-miR-335-5p
- hsa-miR-342-5p
- hsa-miR-34a-5p
- hsa-miR-421
- hsa-miR-423-5p
- hsa-miR-615-3p
- hsa-miR-93-3p
- hsa-miR-98-5p
